Gene-disease associations from all sources, text mining included, DisGeNET
Organism: Homo sapiens

Infantile Colic: FOXP3, TLR2, TLR4
Infantile Diarrhea: ACTB, MCHR2
Infantile GM 2 gangliosidosis: OGA
Infantile Globoid Cell Leukodystrophy: GALC, PSAP
Infantile Obesity: APOA1, CETP, FTO, APOA5, SCD
Infantile Sandhoff Disease: HEXB, OGA
Infantile Sialic Acid Storage Disease: SLC17A5, GNE
Infantile apnea: POMC
Infantile asthma: SOCS3
Infantile atopic dermatitis: FLG
Infantile cardiomyopathy: AARS2, SLC6A8, COQ4, PRKAG2, ELAC2
Infantile constant exotropia: NONO
Infantile convulsions and paroxysmal choreoathetosis, familial (disorder): PRRT2, SCN8A, PRKCA, PRKCB
Infantile digital fibromatosis: KRT14
Infantile encephalopathy AND lactic acidosis: SCO1
Infantile fibromatosis: ETV6
Infantile free sialic acid storage disease: SLC17A5
Infantile gastroenteritis: PRSS57
Infantile nystagmus: AHR, FRMD7
Infantile paralysis: PVR
Infantile scurvy: TGFB2, VCAN, TGFB3, ADAMTS5
Infantile-onset mesial temporal lobe epilepsy with severe cognitive regression: TNK2
Infected ascites: CCL2
Infected cyst: AKT1, TLR2
Infected hand: CCL2, TLR3
Infection by Ascaris lumbricoides: ACACA, GPR3
Infection by Aspergillus flavus: IL2
Infection by Baylisascaris: GAPDH
Infection by Cytauxzoon: SEMA6A
Infection by Haemonchus: SLC26A3, HLA-DRB1, RBM45
Infection by Hepatozoon: HM13
Infection by Leishmania infantum: HMOX1
Infection by Pneumocystis jirovecii (disorder): DHFR, ORAI1
Infection by Polymorphus: CYP2E1
Infection by Spirocerca: CSF2, LAMC2, COX1
Infection by Toxocara canis: CTSL, TES
Infection by Trypanosoma brucei brucei: APOA1
Infection by Trypanosoma evansi: HSP90AA1, MVK
Infection by human herpesvirus 7: CD4, CD59, CD46, RNU11
Infection caused by Coxiella: C1QBP, CD8A, CLTC, ING2
